# regulation of cell growth by extracellular stimulus (GO:0001560)

Organism: Homo sapiens
Source: miEAA, GO Annotations indirect mature

microRNAs (78):
hsa-miR-6129, hsa-miR-3936, hsa-miR-4664-5p, hsa-miR-609, hsa-miR-7155-5p, hsa-miR-6737-5p, hsa-miR-4652-5p, hsa-miR-4510, hsa-miR-3202, hsa-miR-491-5p, hsa-miR-5194, hsa-miR-3191-3p, hsa-miR-6127, hsa-miR-6766-5p, hsa-miR-6819-5p, hsa-miR-3652, hsa-miR-124-3p, hsa-miR-4689, hsa-miR-4430, hsa-miR-3915, hsa-miR-6749-3p, hsa-miR-6738-5p, hsa-miR-4728-5p, hsa-miR-6130, hsa-miR-6858-5p,
hsa-miR-4756-5p, hsa-miR-5004-5p, hsa-miR-6742-5p, hsa-miR-2355-5p, hsa-miR-6794-5p, hsa-miR-4723-5p, hsa-miR-3943, hsa-miR-96-5p, hsa-miR-6756-5p, hsa-miR-6857-5p, hsa-miR-6133, hsa-miR-608, hsa-miR-5191, hsa-miR-5196-3p, hsa-miR-1914-3p, hsa-miR-1321, hsa-miR-92a-2-5p, hsa-miR-6883-5p, hsa-miR-4476, hsa-miR-6747-5p, hsa-miR-4751, hsa-miR-4651, hsa-miR-8089, hsa-miR-4739, hsa-miR-1224-5p,
hsa-miR-342-5p, hsa-miR-637, hsa-miR-6870-5p, hsa-miR-4716-3p, hsa-miR-4533, hsa-miR-4700-5p, hsa-miR-3928-3p, hsa-miR-1298-3p, hsa-miR-7111-5p, hsa-miR-122-5p, hsa-miR-4667-5p, hsa-miR-1470, hsa-miR-6782-5p, hsa-miR-6825-5p, hsa-miR-6876-5p, hsa-miR-3144-5p, hsa-miR-6810-5p, hsa-miR-6812-5p, hsa-miR-4450, hsa-miR-6797-5p, hsa-miR-3179, hsa-miR-5698, hsa-miR-1249-5p, hsa-miR-6887-3p, hsa-miR-149-3p,
hsa-miR-766-5p, hsa-miR-6785-5p, hsa-miR-7106-5p
